response to alcohol
Homo sapiens, Gene Ontology annotations

Any process that results in a change in state or activity of a cell or an organism (in terms of movement, secretion, enzyme production, gene expression, etc.) as a result of an alcohol stimulus.

Identifier: GO:0097305
Parent terms: is a response to oxygen-containing compound
Child terms with annotated genes: response to vitamin B1 (3); response to prostaglandin E (22); response to ethanol (124); response to cycloheximide (2); response to corticosterone (13); response to cortisone (1); response to cortisol (7); response to cholesterol (28); response to indole-3-methanol (6); response to prostaglandin D (6); cellular response to alcohol (96); response to rapamycin (6); response to camptothecin (4); response to dehydroepiandrosterone (3); response to 11-deoxycorticosterone (1); response to aldosterone (17); response to forskolin (16); response to phorbol 13-acetate 12-myristate (12)
Aspect: biological process
Evidence codes: IEA electronic annotation; ISS sequence or structural similarity

Genes annotated directly (1):
- GLRA1 (glycine receptor alpha 1): involved in, ISS; IEA

Genes annotated directly: involved in, IEA (9):
CA3, ADRA2A, DRD2, SIGMAR1, SMAD3, HCRT, CPS1, H6PD, TGFBR1

Further genes annotated to more specific terms (240):
AANAT, ABAT, ABCA1, ABCA2, ACTG2, ADAM15, ADCY1, ADCY2, ADCY3, ADCY5, ADCY6, ADCY7, ADCY8, ADCYAP1R1, ADH7, AHR, AIFM1, AKAP8, AKR1C2, AKR1C3, AKT1, ALAD, ALAS1, ANKRD13C, ANXA7,
APP, ATP5F1A, AVP, AVPR1A, BAK1, BGLAP, BIRC2, BLM, BRCA1, BTG2, CAD, CALM3, CARD9, CARTPT, CASP3, CASP8, CASP9, CAT, CBL, CCL19, CCL21, CCL3, CCL7, CCND1, CCR5,
CCR7, CD4, CDH1, CDK1, CDO1, CES1, CFTR, CHRNB2, CLDN1, CLDN18, CLDN3, CLDN5, CNR2, CPT1A, CREB1, CRHBP, CSF3, CSN1S1, CTNNA1, CTNNB1, CYBA, CYBB, CYP7A1, CYP8B1, DAG1,
DAGLA, DBH, DEFB104A, DMAP1, DNMT3A, DRD4, DYNAP, EEF2, ELK1, F7, FAAH, FBP1, FECH, FGF19, FGF2, FGFR2, FOS, FOSB, FOXO3, FOXP3, G6PD, GABBR1, GAL, GATA3, GFAP,
GHR, GLB1, GLRA2, GNAI1, GNAQ, GNAS, GNB1, GNG2, GNRH1, GOLPH3, GOT2, GPLD1, GPR155, GRIA1, GRIN1, GRIN2A, GRIN2B, GRIN3A, GRM5, GSTP1, HCN2, HMGCS2, HNF1A, HNRNPD, HPGD,
IGFBP7, IL13, IL2, INHBA, INHBB, JUND, JUP, KCNC2, KLF9, LARP1, LEP, LHX8, LRP6, LRP8, MAP4K1, MDM2, MIR182, MIR185, MIR342, MIR96, MLC1, MSTN, MT-CO2, MT-ND4, MYD88,
NAPEPLD, NEDD8, NEFL, NFE2L1, NPPC, NPY5R, NR0B2, OPRD1, OPRK1, OPRM1, OSBPL7, OXCT1, OXT, PARP1, PENK, PIM3, PMVK, PNOC, POLB, PPARA, PPP1R9B, PRKAA1, PRKCA, PRKD1, PRKN,
PSMD14, PTCH1, PTGDR, PTGDR2, PTGER1, PTGER2, PTGER4, PTGFR, PTH, PTPRC, RAD51, RAP1A, RARA, RBP4, RGS2, RGS4, RPL10A, RPL15, RPL27, S100A8, S100B, SCN11A, SCNN1A, SCNN1B, SCNN1D,
SCNN1G, SDF4, SFRP1, SH3RF1, SLC10A1, SLC12A3, SLC23A2, SLC2A4, SLC5A5, SLC6A3, SLIT2, SLIT3, SMAD2, SMO, SOD1, SOD2, SPHK2, SPI1, SPIDR, SREBF1, STAT3, STK39, TACR1, TAT, TBXA2R,
TBXAS1, TDO2, TGFB1, TGFBR2, TGFBR3, TH, TNF, TNFRSF11A, TNFSF4, TSPO, UCN3, UCP1, VCAM1, WNK4, XRN1
